GO term: methylselenol reductase activity
Species: Homo sapiens
Database: Gene Ontology annotations
Description: Catalysis of the reaction: NADPH + H+ + CH3SeOH = NADP+ + CH3SeH + H2O.
Identifier: GO:0098625
Parent terms: is a oxidoreductase activity, acting on NAD(P)H
Aspect: molecular function
Evidence codes: IEA electronic annotation

Genes annotated directly (1):
- TXNRD1 (thioredoxin reductase 1): enables, IEA
